# MRPS12

Organism: Homo sapiens
Source: Harmonizome dataset Pathway Commons Protein-Protein Interactions
Set type: interacting protein
Association: protein-protein associations from low-throughput or high-throughput protein-protein interaction data
Measurement: association by data aggregation

mitochondrial ribosomal protein S12. Mammalian mitochondrial ribosomal proteins are encoded by nuclear genes and help in protein synthesis within the mitochondrion. Mitochondrial ribosomes (mitoribosomes) consist of a small 28S subunit and a large 39S subunit. They have an estimated 75% protein to rRNA composition compared to prokaryotic ribosomes, where this ratio is reversed. Another difference between mammalian mitoribosomes and prokaryotic ribosomes is that the latter contain a 5S rRNA. Among different species, the proteins comprising the mitoribosome differ greatly in sequence, and sometimes in biochemical properties, which prevents easy recognition by sequence homology. This gene encodes a 28S subunit protein that belongs to the ribosomal protein S12P family. The encoded protein is a key component of the ribosomal small subunit and controls the decoding fidelity and susceptibility to aminoglycoside antibiotics. The gene for mitochondrial seryl-tRNA synthetase is located upstream and adjacent to this gene, and both genes are possible candidates for the autosomal dominant deafness gene (DFNA4). Splice variants that differ in the 5' UTR have been found for this gene; all three variants encode the same protein. [provided by RefSeq, Jul 2008] (NCBI Entrez Gene Database, 6183)

Genes (589):
CCT3, PKP3, TSLIG3B, RPS3, ABCF1, MRPS26, DDX42, PRPF6, ELAVL1, DBR1, EEF1E1, SUB1, HARS2, KHDRBS1, GRWD1, HNRNPDL, MCM3, TARS2, SYNE1, ASPH, CDC42, EHHADH, SNRPD2, HNRNPH2, PRPF4,
RPL36A, HNRNPAB, TOP1, RPS28, EIF2S3, NAA38, MATR3, RPL18, GTF3C1, GRB7, DDX47, EWSR1, TRMT2A, USP10, ZC3H14, IGF2BP1, MTREX, TRMT112, RPS18, KCTD12, SMU1, RSL1D1, TAF1, H1-5, EIF2S2,
RBM12, SRP9, DDX18, RPL7A, SFPQ, PRMT1, PRKCI, RPS3A, DDX5, LLGL2, CCDC86, MRPS15, POLR2C, RPS26, NIPSNAP1, POLR1A, SNRPA1, LUC7L2, SF3B2, RBM10, POLR2E, RRP12, POP4, DDX17, NCAPD3,
MRPS14, DNAH1, RBM3, NOLC1, YBX3, HNRNPUL2, PUF60, MRPS18B, EIF2AK2, RBM42, RPL35, TFAM, HNF4A, RPL19, GRSF1, EIF3L, HNRNPF, NELFCD, FIP1L1, MSH2, STAU1, TCP1, SPATS2L, SLC3A2, GEMIN5,
LSM2, ZFP91, EXOSC6, CAVIN1, MRPS23, HSPA1B, CWF19L1, ERG28, POLR3D, TSN, RPS7, DHX16, G3BP1, SSB, PRPF8, TJP2, SNRNP200, UBAP2L, PARP1, H4C6, GPATCH4, SRRT, MRPL16, FCF1, DHCR24,
NOP16, GPKOW, SSR4, POLR1C, CCT2, IK, CNP, HMGB1, KARS1, U2AF2, NONO, FBL, SUCLG2, EMG1, MPHOSPH10, PNPLA6, AKAP1, NOP9, HNRNPD, P4HB, DDX6, HNRNPLL, HNRNPU, MARCKS, SRSF4,
DDRGK1, ZC3H4, RPS2, NOP56, HMGB2, SF3A3, HP1BP3, CNBP, PARN, ESYT2, DDX46, FUBP3, NOA1, PGD, PABPN1, HSPA8, ATP5F1A, PRPF31, CLPB, DDX3X, DUS3L, SRSF2, GNL3, SRP14, SRPRB,
DKC1, DRG1, HDLBP, RPL27, UTP14A, MSH3, SNRPD3, HMGB3, MAP4, TRMT61A, IQGAP1, ATP5PD, NME1, RPS27, PLRG1, H1-2, CTCF, MRPL12, ACOT9, CKAP4, SLX9, FHOD1, RPL3, DHX15, LSM14A,
H3-3A, SCAF4, XRCC5, MOGS, FUS, DDX21, CIRBP, HEXIM2, RPS23, FMR1, RPSA, NOM1, RARS1, ATP5F1D, MICU2, POLR3A, GTF3C4, SRPRA, RPS12, SLTM, PTBP3, SMARCC1, FASTKD2, PUS7, G3BP2,
TIAL1, RPP38, PEG10, EIF3D, TJP1, NMT1, LARP4, HNRNPK, POLRMT, UFL1, UTP3, AIMP2, FN1, EXOSC4, NRF1, H1-4, MRPS17, TMEM214, RPL26, CSNK2B, KPNA2, LSM1, GTF3C5, DDX55, PPP1R10,
ALYREF, POP1, CELF1, HNRNPA0, RBM39, PPP1CA, EPRS1, ASCC3, HNRNPH3, LRIF1, NARS1, EIF4G1, LSM3, MRPL41, HSPA9, BCLAF1, PTBP1, LARP1, NOC4L, DNAJC13, FXR1, PUS1, XRN2, PRP4K, ADD3,
ME2, MARK2, RPS19BP1, SERBP1, USP7, NME2, RPL27A, PLOD1, GTPBP10, HARS1, RPL31, DDX39B, PTCD3, H1-1, H1-0, SNRPC, USP39, TARDBP, SNRPA, LRRC47, EIF3B, RPL24, GTF2B, GTF2I, FUBP1,
ESYT1, XAB2, DHRS2, IMP3, EIF3C, MICU1, PES1, EXOSC5, UBC, ILF2, SMURF2, HNRNPH1, CTNND1, DIS3, SF3A1, RTRAF, RPLP2, NARS2, TUFM, STRAP, PLK1, HNRNPC, METTL1, RPS25, SYNCRIP,
GNL2, NAT10, HNRNPA3, RPL32, RTCA, EIF4B, ISG20L2, MRPL18, RBM14, UHRF1, CSDE1, PCBP2, DDX27, DECR1, RPS29, PRPF19, TIA1, SUPV3L1, FGFBP1, RPS6, RPL8, H1-3, CCT6A, MRPS9, RPL22,
C1QBP, RPL26L1, RPL23, MRM1, TRIM25, HNRNPA1, SRSF6, NELFA, UNC119, TAF15, ZNF787, QARS, TRIM28, LUC7L, ZNF326, RPS15, DNAJC9, VARS2, HPSE, RPL21, CCDC124, SND1, RFC1, MARS1, SDAD1,
EIF3A, RNMT, TOX4, DDX50, PRKDC, AP2A1, CCT7, AIMP1, GTF2E1, RPL4, NUDT21, CSTF3, SNRPD1, U2SURP, GFAP, CPT1A, DAZAP1, RPS17, CDKN2AIP, HEXIM1, HS2ST1, SREK1, MTDH, RPA1, DDOST,
DARS1, FAM120A, NOC2L, TOE1, PIP4K2A, XRCC6, HSDL2, KHSRP, EIF2S1, CDC5L, RTCB, NOP53, HNRNPM, ATIC, RPS4X, TUBA1C, RPL23A, RPL38, ATAD3A, LSM7, AKAP8, RPL36, FAR1, THUMPD1, BCAS2,
PLCD3, SLIRP, CRMP1, DAP3, API5, ILF3, RPN1, MAP4K4, HADHA, RXRB, PNO1, APEX1, MRPL40, ZCCHC3, SF3B5, DDX54, TRMT6, TPM3, RPS13, RPL6, NOP14, SF3B3, THRAP3, ABT1, MRPL11,
RPS8, RPS9, HNRNPL, RPS4Y1, HNRNPR, EFTUD2, NXF1, TFPI, CPSF1, EIF4H, IGF2BP3, RPL5, ANXA2, RPL15, NUCLEOLIN, CHCHD1, DDX1, SRSF1, CPSF2, DHX38, BMS1, HADHB, LONP1, TUBB, SRSF9,
NSUN2, YBX1, UBA52, RPS11, LSM6, GUF1, EPB41L1, CAPRIN1, LRRC59, RPS14, LUC7L3, RBM15, ATP5F1C, POLR3C, ACLY, SRSF3, IMPDH2, NOC3L, TSR1, NAP1L1, LRPPRC, ASF1A, MRPS7, RPS10, DPY30,
POLR2B, MAX, FEN1, MAGT1, PBXIP1, CAVIN3, UTP23, MRPS27, PATL1, RPS24, SUCLG1, MRPS31, LARS1, ZC3H15, SRSF5, RIF1, RPS15A, CKAP5, DDX28, SLC1A3, EIF5B, RBM26, FARP1, GTPBP1, SRSF7,
TSLIG3A, SSBP1, IARS1, SLC25A3, IGF2BP2, SRSF11, SNRPE, RBMX, PCBP1, EML4, MRPL15, ZC3HAV1, U2AF1, POP5, PSPC1, ESF1, PUM3, LLPH, SGPL1, POLR1G, SPINK7, SF3B1, KPNB1, SNRNP70, DHX9,
CCAR1, EIF4A1, RUVBL1, RPL17, EIF3F, EIF4E, MYBBP1A, RBM19, DDX56, RCC1, LAMA5, RPP30, MRPS28, SNRPB2, SLC27A2, EIF3E, BYSL, TFB2M, RPL10, LYAR, PEG3, CPSF6, PRPF3, GTF3C2, C19orf53,
PABPC1, H1-10, SART1, ARRB1, CPSF7, MCM5, HNRNPA2B1, CCT4, HKDC1, PECR, SOX15, NELFB, CCT5, HACD3

Link: http://www.ncbi.nlm.nih.gov/gene/6183
